# Intrauterine growth restriction-congenital multiple café-au-lait macules-increased sister chromatid exchange syndrome

Organism: Homo sapiens
Source: Orphanet rare diseases and associated genes

A rare genetic disease characterized by the presence of multiple café-au-lait macules and elevated rates of sister chromatid exchange demonstrated on cytogenetic testing. Pre- and postnatal growth deficiency with short stature, microcephaly, mild developmental delay, cardiomyopathy, and symptomatic gastro-esophageal reflux have also been described, while malar rash is typically absent.

Associated genes (2):
- RMI2 (RecQ mediated genome instability 2): disease-causing germline mutation(s), PMID:27977684
- TOP3A (DNA topoisomerase III alpha): disease-causing germline mutation(s), PMID:30057030

Identifier: ORPHA:508512
Parent terms: is a Genetic hyperpigmentation of the skin; is a Hyperpigmentation of the skin
